piecemeal microautophagy of the nucleus (GO:0034727)
Mus musculus, miEAA, GO Annotations indirect mature

microRNAs (32):
mmu-let-7b-5p, mmu-miR-129-1-3p, mmu-miR-129-2-3p, mmu-miR-149-5p, mmu-miR-15a-5p, mmu-miR-17-5p, mmu-miR-181a-5p, mmu-miR-181b-5p, mmu-miR-1896, mmu-miR-19b-3p, mmu-miR-26a-5p, mmu-miR-290a-5p, mmu-miR-292a-5p, mmu-miR-297a-5p, mmu-miR-301b-3p, mmu-miR-3058-5p, mmu-miR-3064-3p, mmu-miR-3064-5p, mmu-miR-3085-3p, mmu-miR-3087-3p, mmu-miR-3110-5p, mmu-miR-324-3p, mmu-miR-329-3p, mmu-miR-3470a, mmu-miR-34b-5p,
mmu-miR-362-3p, mmu-miR-377-3p, mmu-miR-5113, mmu-miR-5125, mmu-miR-541-5p, mmu-miR-665-3p, mmu-miR-693-5p
